# Alpha-2-macroglobulin, conserved site

Organism: Homo sapiens
Source: Harmonizome dataset InterPro Predicted Protein Domain Annotations
Set type: protein domain
Association: protein-protein domain associations by sequence similarity to domain signatures
Measurement: association by computational motif search

Genes (7):
A2M A2ML1 C3 C4A C4B_2 CD109 CPAMD8

Link: https://www.ebi.ac.uk/interpro/entry/IPR019742
